rno-miR-210-5p
Rattus norvegicus, miRDB v6.0

Method: targets predicted by MirTarget, scored from 50 to 100; a score above 80 is most likely real

Predicted targets, score 80 to 90 (30):
Abcg8 Atp1b4 Atp2a2 Bclaf3 Calb1 Cggbp1 Crebl2 Cyp2t1 Dcaf8 Dyrk2 Faap24 Fchsd2 Gars1 Itpripl2 Klc1 Lrp3 Mgat4a Mob3a Necab3 Pex1 Prrg1 Prtg Sbf2 Sdc2 Sh2b2
Slc10a1 Slc39a10 Slc7a11 Tnfrsf21 Tnrc6a

Predicted targets, score 90 to 100 (7):
Stoml2 Tsr2 Asb11 Tbc1d31 Mtpap Pdcd10 Akirin2

Transcript models since retired from RefSeq, score 80 or more (1):
NM_001034002
